# Osgin2

Organism: Mus musculus
Source: miEAA, NPInter mature

microRNAs (7):
mmu-miR-103-3p mmu-miR-107-3p mmu-miR-185-5p mmu-miR-29b-3p mmu-miR-29c-3p mmu-miR-3473a mmu-miR-882
